abnormal splenocyte apoptosis
Mus musculus (genes given as human orthologs), Harmonizome dataset MPO Gene-Phenotype Associations

deviation in the number of spleen cells undergoing programmed cell death (Mammalian Phenotype Ontology, MP_0009340)

Link: http://www.informatics.jax.org/searches/Phat.cgi?id=MP:0009340
Set type: phenotype
Association: gene-phenotype associations from phenotyping studies of knockout mice
Measurement: association by various assays depending on phenotype

Genes (17):
POLB, MTOR, EEF1E1, BRAF, NFE2L2, NCOA3, BCL2, SLC40A1, NFKB2, STEAP3, CASP9, USP4, ETS1, TLX1, KLF13, TP53, WT1
